# GO0006814 sodium ion transport

Organism: Mus musculus
Source: miEAA, miRWalk GO mature

microRNAs (26):
- mmu-miR-19b-3p
- mmu-miR-30e-5p
- mmu-miR-15a-5p
- mmu-let-7b-5p
- mmu-miR-26a-5p
- mmu-miR-541-5p
- mmu-miR-9-5p
- mmu-miR-205-5p
- mmu-miR-340-5p
- mmu-miR-362-5p
- mmu-miR-301b-3p
- mmu-miR-34b-5p
- mmu-miR-758-3p
- mmu-miR-324-3p
- mmu-miR-136-5p
- mmu-miR-181a-5p
- mmu-miR-7b-5p
- mmu-miR-124-3p
- mmu-miR-149-5p
- mmu-miR-223-3p
- mmu-miR-425-5p
- mmu-miR-24-3p
- mmu-miR-190a-5p
- mmu-miR-297a-5p
- mmu-miR-451a
- mmu-miR-17-5p
